# extrinsic component of postsynaptic density membrane

Organism: Homo sapiens
Source: Gene Ontology annotations
Aspect: cellular component
Evidence codes: IEA electronic annotation

The component of the postsynaptic density membrane consisting of gene products and protein complexes that are loosely bound to one of its surfaces, but not integrated into the hydrophobic region.

Genes annotated directly (3):
- CNKSR2 (connector enhancer of kinase suppressor of Ras 2): is active in, IEA
- FGF22 (fibroblast growth factor 22): is active in, IEA
- RNF10 (ring finger protein 10): is active in, IEA

Identifier: GO:0099147
Parent terms: is a extrinsic component of postsynaptic specialization membrane; part of postsynaptic density membrane
